LEP binding targets
Arabidopsis thaliana, Plant Cistrome DAP-seq (O'Malley et al. 2016)

Family: AP2EREBP
Product: Integrase-type DNA-binding superfamily protein
GEO sample: GSM1925118
Assay: DAP-seq on native, methylated leaf genomic DNA
Peaks: 546
Target rule: peak summit from 1,000 bp upstream to 200 bp downstream of the gene start

Genes with a peak near their start (204):
2-Cys Prx B, ABCB12, AFH14, AGT2, AHG2, ASA2, AT1G04445, AT1G04930, AT1G04945, AT1G07500, AT1G11540, AT1G11930, AT1G13820, AT1G14780, AT1G15825, AT1G18270, AT1G18680, AT1G23220, AT1G23390, AT1G28390, AT1G33110, AT1G47497, AT1G48750, AT1G55880, AT1G55890,
AT1G56180, AT1G56500, AT1G63980, AT1G65950, AT1G68200, AT1G70650, AT1G71280, AT1G71290, AT1G71370, AT1G71695, AT1G71850, AT1G72790, AT1G73320, AT1G74330, AT1G75000, AT1G77480, AT1G78910, AT2G01023, AT2G01480, AT2G02061, AT2G02370, AT2G04090, AT2G15630, AT2G20690, AT2G20920,
AT2G21290, AT2G21690, AT2G21700, AT2G22270, AT2G25760, AT2G31410, AT2G32415, AT2G32600, AT2G33550, AT2G35920, AT2G37510, AT2G39851, AT2G41760, AT2G44255, AT2G46308, AT2G48080, AT3G01705, AT3G02740, AT3G03890, AT3G04650, AT3G05570, AT3G07910, AT3G11591, AT3G15780, AT3G18230,
AT3G19630, AT3G21215, AT3G23940, AT3G27420, AT3G28330, AT3G28950, AT3G29300, AT3G41761, AT3G42940, AT3G44950, AT3G45770, AT3G45880, AT3G48800, AT3G48810, AT3G50140, AT3G50790, AT3G54630, AT3G55680, AT3G55690, AT3G59068, AT3G59300, AT3G60200, AT3G60410, AT3G61670, AT4G02820,
AT4G04925, AT4G07950, AT4G11870, AT4G17760, AT4G21820, AT4G25386, AT4G29310, AT4G38670, AT5G01670, AT5G01910, AT5G03660, AT5G05480, AT5G06280, AT5G10060, AT5G10700, AT5G10710, AT5G13880, AT5G14720, AT5G15070, AT5G16860, AT5G17070, AT5G20890, AT5G25800, AT5G43245, AT5G44540,
AT5G49138, AT5G53850, AT5G55060, AT5G55580, AT5G60460, AT5G62080, AT5G62650, AT5G64320, AT5G65180, ATRER1C1, BMY2, BSK1, CSLB01, CYP71B8, DER2.1, E2F3, EMB2219, EMB2421, emb2737, ENODL17, ENODL19, ERF11, EXO84B, FAS2, FOLT1,
GAD2, GEK1, GLT1, GSL1, HKL3, HRS1, HSF1, IAA28, ISPF, KUF1, LACS6, LBD4, LOH1, LRX3, MED22B, MGT4, MIR777, MKK5, NDL1, NP3, NTRA, NTRB, PDIL5-1, PDS1, PEX13,
PHB3, Phox4, PME3, PP2-B10, PTP1, RALF23, RAP2.9, RHA3A, RSW10, SECE1, SHW1, SK13, SK20, SNOR105, SRS2, STM, STN8, SULA, SYN1, TAPX, TERT, Tic20-I, TIM9, TRM25, TRXF1,
TT5, UBL5, UPL1, XXT4
